# metixene

Organism: Homo sapiens
Source: Probes & Drugs

Targets (18):
- ADRA2A (adrenoceptor alpha 2A): biochemical pActivity 5.32
- SLC6A2 (solute carrier family 6 member 2): biochemical pActivity 5.48
- HRH3 (histamine receptor H3): biochemical pActivity 4.69
- CHRM5 (cholinergic receptor muscarinic 5): antagonist
- CHRM3 (cholinergic receptor muscarinic 3): antagonist
- HTR1A (5-hydroxytryptamine receptor 1A): biochemical pActivity 5.72
- TBXA2R (thromboxane A2 receptor): cellular pActivity 4.6
- CHRM4 (cholinergic receptor muscarinic 4): antagonist
- BCHE (butyrylcholinesterase): biochemical pActivity 5.8
- CHRM1 (cholinergic receptor muscarinic 1): modulator, antagonist; cellular pActivity 7.96; drug target
- CHRM2 (cholinergic receptor muscarinic 2): biochemical pActivity 8.27
- SLC6A4 (solute carrier family 6 member 4): biochemical pActivity 4.74
- DRD1 (dopamine receptor D1): biochemical pActivity 5.69
- DRD3 (dopamine receptor D3): biochemical pActivity 6.13
- OPRM1 (opioid receptor mu 1): biochemical pActivity 4.86
- KCNH2 (potassium voltage-gated channel subfamily H member 2): biochemical pActivity 5.51
- PSMA6 (proteasome 20S subunit alpha 6): biochemical pActivity 4.92
- ADRA1A (adrenoceptor alpha 1A): cellular pActivity 6.23
